Organism: Homo sapiens
Source: Rat Genome Database disease ontology annotations
Evidence codes: IAGP association of genotype and phenotype; IEA electronic annotation; ISO sequence orthology

Genes annotated directly (20):
- ACTG1 (actin gamma 1): IEA from GAD PMID:15118671
- AQP4 (aquaporin 4): severity, ISO PMID:19070604
- BDNF (brain derived neurotrophic factor): ISO PMID:17168119
- CACNA1D (calcium voltage-gated channel subunit alpha1 D): ISO PMID:23470431
- CAT (catalase): ISO PMID:11678164
- CDH23 (cadherin related 23): ISO PMID:12910270
- EDN1 (endothelin 1): susceptibility, IAGP PMID:19358249
- GSTM1 (glutathione S-transferase mu 1): susceptibility, IAGP PMID:17513527
- GSTT1 (glutathione S-transferase theta 1): susceptibility, IAGP PMID:22965834
- HSPB1 (heat shock protein family B (small) member 1): ISO PMID:24587312
- IL1R2 (interleukin 1 receptor type 2): ISO PMID:22652460
- NAT2 (N-acetyltransferase 2): susceptibility, IAGP PMID:16369173
- POLG (DNA polymerase gamma, catalytic subunit): ISO PMID:21664445
- POTEI (POTE ankyrin domain family member I): IEA from GAD PMID:15118671
- SIRT3 (sirtuin 3): ISO PMID:24505357
- SLC26A5 (solute carrier family 26 member 5): ISO PMID:19111601
- SOD1 (superoxide dismutase 1): ISO PMID:11678164 | severity, ISO PMID:10464373
- SOD2 (superoxide dismutase 2): ISO PMID:24505357
- TBC1D24 (TBC1 domain family member 24): IAGP PMID:24729539
- TYR (tyrosinase): onset, ISO PMID:19141317 | treatment, ISO PMID:19843244

Shown not to apply (3):
- CDH23 : no association, IAGP PMID:22581638
- GSTM1 : no association, IAGP PMID:15891640
- GSTT1 : no association, IAGP PMID:15891640

Disease: Presbycusis
Gradual bilateral hearing loss associated with aging that is due to progressive degeneration of cochlear structures and central auditory pathways. Hearing loss usually begins with the high frequencies then progresses to sounds of middle and low frequencies.
Identifier: DOID:9000307
Synonyms: age-related hearing impairment; Age-related hearing loss; ARHL; Presbyacusia; Presbycuses; Senile deafness
Parent terms: is a sensorineural hearing loss; is a Diseases of the Aged
